Compound: WAY-642975
Species: Homo sapiens
Database: Probes & Drugs

Targets (11):
- ALDH1A1 (aldehyde dehydrogenase 1 family member A1): biochemical pActivity 4.7
- BLM (BLM RecQ like helicase): biochemical pActivity 4.87
- CTDSP1 (CTD small phosphatase 1): biochemical pActivity 4.65
- ESR2 (estrogen receptor 2): biochemical pActivity 5.41
- KMT2A (lysine methyltransferase 2A): biochemical pActivity 4.4
- MEN1 (menin 1): biochemical pActivity 4.4
- NR4A1 (nuclear receptor subfamily 4 group A member 1): biochemical pActivity 4.44
- POLB (DNA polymerase beta): biochemical pActivity 4.75
- RECQL (RecQ like helicase): biochemical pActivity 4.68
- RORC (RAR related orphan receptor C): biochemical pActivity 4.7
- TDP1 (tyrosyl-DNA phosphodiesterase 1): biochemical pActivity 4.85
